# PRKAB1

Organism: Homo sapiens
Source: miEAA, NPInter mature

microRNAs (15):
hsa-miR-1224-3p, hsa-miR-320c, hsa-miR-330-3p, hsa-miR-4770, hsa-miR-223-3p, hsa-miR-23b-3p, hsa-miR-338-3p, hsa-miR-320b, hsa-miR-377-3p, hsa-miR-4429, hsa-miR-23c, hsa-miR-143-3p, hsa-miR-200a-5p, hsa-miR-320d, hsa-miR-23a-3p
